Organism: Homo sapiens
Source: DISEASES (Jensen lab), knowledge channel; confidence from 1 to 5

Genes annotated directly (1):
- FZD6 (frizzled class receptor 6): confidence 5, MedlinePlus

Term: nonsyndromic congenital nail disorder 1
A nonsyndromic congenital nail disorder that is characterized by excessive longitudinal striations and numerous superficial pits on the nails, which have a distinctive rough, sand paper-like appearance.
Identifier: DOID:0080079
Synonyms: claw-shaped nails; ISOLATED NAIL ANOMALY; isolated onychodystrophy totalis; NDNC10; nonsyndromic congenital nail disorder 10; twenty-nail dystrophy
Parent terms: is a autosomal dominant disease; is a nonsyndromic congenital nail disorder
